Transcription factor: BRD9 (bromodomain containing 9) (part 3 of 4)
Species: Homo sapiens
Database: TFLink, small- and large-scale evidence

Targets, continued:
MS4A14, MS4A15, MS4A3, MS4A4A, MS4A4E, MS4A6A, MS4A7, MSANTD2, MSANTD3, MSANTD4, MSC, MSH2, MSH3, MSH4, MSH5, MSH6, MSI1, MSI2, MSL1, MSL2, MSL3, MSMO1, MSMP, MSN, MSR1,
MSRA, MSRB1, MSRB2, MSRB3, MST1, MSTO1, MSX1, MSX2, MT-ATP6, MT-ATP8, MT-CO1, MT-CO2, MT-CYB, MT-ND1, MT-ND2, MT-ND3, MT-ND4, MT-ND4L, MT-ND5, MT-ND6, MT1E, MT1F, MT1G, MT1X, MT2A,
MT3, MTA1, MTA2, MTA3, MTAP, MTARC1, MTBP, MTCH1, MTCH2, MTCL1, MTCL2, MTCP1, MTDH, MTERF1, MTERF2, MTERF3, MTERF4, MTF1, MTF2, MTFMT, MTFP1, MTFR1, MTFR1L, MTFR2, MTG1,
MTG2, MTHFD1, MTHFD1L, MTHFD2, MTHFD2L, MTHFR, MTHFS, MTHFSD, MTIF2, MTIF3, MTLN, MTM1, MTMR1, MTMR10, MTMR11, MTMR12, MTMR14, MTMR2, MTMR3, MTMR4, MTMR7, MTMR8, MTMR9, MTNAP1, MTNR1A,
MTO1, MTOR, MTPAP, MTPN, MTR, MTRES1, MTREX, MTRF1, MTRF1L, MTRFR, MTRR, MTSS1, MTSS2, MTTP, MTUS1, MTUS2, MTX1, MTX2, MTX3, MUC1, MUC12, MUC3A, MUCL1, MUL1, MUS81,
MUTYH, MVB12A, MVB12B, MVD, MVK, MVP, MX1, MX2, MXD1, MXD3, MXD4, MXI1, MXRA5, MXRA7, MXRA8, MYADM, MYB, MYBBP1A, MYBL1, MYBL2, MYBPC1, MYBPH, MYC, MYCBP, MYCBP2,
MYCL, MYCN, MYD88, MYDGF, MYEF2, MYEOV, MYG1, MYH10, MYH11, MYH14, MYH15, MYH9, MYL11, MYL12A, MYL12B, MYL3, MYL5, MYL6, MYL6B, MYL9, MYLIP, MYLK, MYLK3, MYNN, MYO10,
MYO15B, MYO18A, MYO18B, MYO19, MYO1A, MYO1B, MYO1C, MYO1D, MYO1E, MYO1F, MYO1G, MYO3B, MYO5A, MYO6, MYO7A, MYO9A, MYO9B, MYOCD, MYOF, MYOM1, MYOM2, MYOM3, MYORG, MYPOP, MYRF,
MYRIP, MYSM1, MYT1, MYZAP, MZB1, MZF1, MZT1, MZT2A, MZT2B, N4BP1, N4BP2, N4BP2L1, N4BP2L2, N4BP3, NAA10, NAA15, NAA16, NAA20, NAA25, NAA30, NAA35, NAA38, NAA40, NAA50, NAA60,
NAA80, NAAA, NAALADL2, NAB1, NAB2, NABP1, NABP2, NACA, NACAD, NACC1, NACC2, NADK, NADK2, NADSYN1, NAE1, NAF1, NAGA, NAGK, NAGLU, NAGPA, NAIF1, NALCN, NALF1, NAMPT, NANOS1,
NANOS3, NANP, NANS, NAP1L1, NAP1L3, NAP1L4, NAP1L5, NAPA, NAPB, NAPEPLD, NAPG, NAPRT, NARF, NARS1, NARS2, NASP, NAT1, NAT10, NAT14, NAT16, NAT9, NATD1, NAV1, NAV2, NAV3,
NAXD, NAXE, NBAS, NBDY, NBEA, NBEAL1, NBEAL2, NBN, NBPF1, NBPF10, NBPF11, NBPF12, NBPF14, NBPF15, NBPF19, NBPF26, NBPF3, NBPF9, NBR1, NCALD, NCAM1, NCAM2, NCAPD2, NCAPD3, NCAPG,
NCAPG2, NCAPH, NCAPH2, NCBP1, NCBP2, NCBP2AS2, NCBP2L, NCBP3, NCDN, NCEH1, NCF2, NCF4, NCK1, NCK2, NCKAP1, NCKAP1L, NCKAP5L, NCKIPSD, NCLN, NCOA1, NCOA2, NCOA3, NCOA4, NCOA5, NCOA6,
NCOA7, NCOR1, NCOR2, NCR3LG1, NCS1, NCSTN, NDC1, NDC80, NDE1, NDEL1, NDFIP1, NDFIP2, NDNF, NDOR1, NDRG1, NDRG2, NDRG3, NDRG4, NDST1, NDST2, NDST3, NDUFA1, NDUFA10, NDUFA11, NDUFA12,
NDUFA13, NDUFA2, NDUFA3, NDUFA5, NDUFA6, NDUFA7, NDUFA8, NDUFA9, NDUFAB1, NDUFAF1, NDUFAF2, NDUFAF3, NDUFAF4, NDUFAF5, NDUFAF6, NDUFAF7, NDUFAF8, NDUFB1, NDUFB10, NDUFB11, NDUFB2, NDUFB3, NDUFB4, NDUFB5, NDUFB6,
NDUFB7, NDUFB8, NDUFB9, NDUFC1, NDUFC2, NDUFC2-KCTD14, NDUFS1, NDUFS2, NDUFS3, NDUFS4, NDUFS5, NDUFS6, NDUFS7, NDUFS8, NDUFV1, NDUFV2, NDUFV3, NEBL, NECAB2, NECAB3, NECAP1, NECAP2, NECTIN1, NECTIN2, NECTIN3,
NEDD1, NEDD4, NEDD4L, NEDD8, NEDD9, NEFH, NEFL, NEFM, NEGR1, NEIL1, NEIL2, NEIL3, NEK1, NEK10, NEK11, NEK2, NEK3, NEK4, NEK5, NEK6, NEK7, NEK8, NEK9, NELFA, NELFB,
NELFCD, NELFE, NELL2, NEMF, NEMP1, NEMP2, NENF, NEO1, NES, NET1, NETO1, NETO2, NEU1, NEU3, NEU4, NEURL1, NEURL1B, NEURL2, NEURL3, NEURL4, NEUROD4, NEUROG1, NEUROG2, NEUROG3, NEXN,
NF1, NF2, NFAM1, NFASC, NFAT5, NFATC1, NFATC2, NFATC2IP, NFATC3, NFATC4, NFE2, NFE2L1, NFE2L2, NFE2L3, NFIA, NFIB, NFIC, NFIL3, NFIX, NFKB1, NFKB2, NFKBIA, NFKBIB, NFKBID, NFKBIE,
NFKBIL1, NFKBIZ, NFRKB, NFS1, NFU1, NFX1, NFXL1, NFYA, NFYB, NFYC, NGDN, NGEF, NGF, NGFR, NGLY1, NGRN, NHEJ1, NHERF1, NHERF2, NHLRC1, NHLRC2, NHLRC4, NHP2, NHS, NHSL1,
NHSL2, NHSL3, NIBAN1, NIBAN2, NIBAN3, NICN1, NICOL1, NID1, NID2, NIF3L1, NIFK, NIN, NINJ1, NINJ2, NINL, NIP7, NIPA1, NIPA2, NIPAL1, NIPAL2, NIPAL3, NIPBL, NIPSNAP1, NIPSNAP2, NIPSNAP3A,
NISCH, NIT1, NIT2, NKAIN1, NKAIN3, NKAIN4, NKAP, NKAPD1, NKD1, NKD2, NKG7, NKIRAS1, NKIRAS2, NKRF, NKTR, NKX2-1, NKX2-2, NKX2-3, NKX3-2, NKX6-1, NKX6-2, NKX6-3, NLE1, NLGN1, NLGN2,
NLK, NLN, NLRC4, NLRC5, NLRP1, NLRP12, NLRP2, NLRP3, NLRP4, NLRX1, NMBR, NMD3, NME1, NME2, NME3, NME4, NME6, NME7, NME9, NMNAT1, NMNAT2, NMRAL1, NMRK1, NMRK2, NMT1,
NMT2, NMU, NMUR1, NNMT, NNT, NOA1, NOAZFP, NOB1, NOC2L, NOC3L, NOC4L, NOCT, NOD1, NOD2, NOG, NOL10, NOL11, NOL12, NOL3, NOL4, NOL4L, NOL6, NOL7, NOL8, NOL9,
NOLC1, NOM1, NOMO1, NONO, NOP10, NOP14, NOP16, NOP2, NOP53, NOP56, NOP58, NOP9, NOPCHAP1, NOS1AP, NOS3, NOSIP, NOTCH1, NOTCH2, NOTCH2NLA, NOTCH3, NOTCH4, NOTUM, NOVA1, NOVA2, NOX3,
NOX5, NOXA1, NOXO1, NPAS1, NPAS2, NPAS3, NPAT, NPB, NPC1, NPC2, NPDC1, NPEPPS, NPHP1, NPHP3, NPHP4, NPHS1, NPIPB2, NPL, NPLOC4, NPM1, NPM3, NPPB, NPPC, NPR1, NPR3,
NPRL2, NPRL3, NPS, NPTN, NPTX1, NPTX2, NPTXR, NPW, NPY1R, NQO1, NQO2, NR1D1, NR1D2, NR1H2, NR1H3, NR2C1, NR2C2, NR2C2AP, NR2F1, NR2F2, NR2F6, NR3C1, NR3C2, NR4A1, NR4A2,
NR4A3, NR5A2, NR6A1, NRARP, NRAS, NRBF2, NRBP1, NRBP2, NRCAM, NRDC, NRDE2, NREP, NRF1, NRG1, NRG2, NRG4, NRGN, NRIP1, NRIP3, NRL, NRM, NRN1L, NRP1, NRP2, NRROS,
NRSN2, NRTN, NRXN1, NRXN2, NSA2, NSD1, NSD2, NSD3, NSDHL, NSFL1C, NSG1, NSG2, NSL1, NSMAF, NSMCE1, NSMCE2, NSMCE3, NSMCE4A, NSMF, NSRP1, NSUN2, NSUN3, NSUN4, NSUN5, NSUN6,
NT5C, NT5C1A, NT5C2, NT5C3A, NT5C3B, NT5DC2, NT5DC3, NT5E, NT5M, NTAN1, NTAQ1, NTF3, NTF4, NTHL1, NTM, NTMT1, NTN1, NTN3, NTN4, NTNG1, NTNG2, NTPCR, NTRK1, NTRK2, NTSR1,
NUAK1, NUAK2, NUB1, NUBP1, NUBP2, NUBPL, NUCB1, NUCB2, NUCKS1, NUCLEOLIN, NUDC, NUDCD1, NUDCD2, NUDCD3, NUDT1, NUDT11, NUDT12, NUDT13, NUDT14, NUDT15, NUDT16, NUDT16L1, NUDT17, NUDT18, NUDT19,
NUDT2, NUDT21, NUDT22, NUDT3, NUDT4, NUDT4B, NUDT5, NUDT6, NUDT7, NUDT8, NUDT9, NUF2, NUFIP1, NUFIP2, NUMA1, NUMB, NUMBL, NUP107, NUP133, NUP153, NUP155, NUP160, NUP188, NUP205, NUP210,
NUP214, NUP35, NUP37, NUP42, NUP43, NUP50, NUP54, NUP58, NUP62, NUP85, NUP88, NUP93, NUP98, NUPR1, NUS1, NUSAP1, NUTF2, NUTM1, NVL, NXF1, NXN, NXNL2, NXPE3, NXPH1, NXPH3,
NXPH4, NXT1, NXT2, NYAP1, NYAP2, NYNRIN, OAF, OARD1, OAS2, OAS3, OAT, OAZ1, OAZ2, OAZ3, OBI1, OBSCN, OBSCN-AS1, OBSL1, OCA2, OCC1, OCEL1, OCIAD1, OCIAD2, OCRL, OCSTAMP,
ODAD1, ODAD2, ODAD3, ODAD4, ODC1, ODF1, ODF2, ODF2L, ODR4, OFD1, OGA, OGDH, OGDHL, OGFOD1, OGFOD2, OGFOD3, OGFR, OGFRL1, OGG1, OGT, OIP5, OLA1, OLFM1, OLFM2, OLFM3,
OLFML2A, OLFML2B, OLFML3, OLIG1, OLIG2, OLR1, OMA1, OMG, ONECUT2, ONECUT3, OOEP, OPA1, OPA3, OPHN1, OPLAH, OPN3, OPN5, OPRL1, OPRM1, OPTN, OR10H3, OR2A14, OR5W2, OR6P1, ORAI1,
ORAI2, ORAI3, ORC1, ORC2, ORC3, ORC4, ORC5, ORC6, ORMDL1, ORMDL2, ORMDL3, OS9, OSBP, OSBP2, OSBPL10, OSBPL11, OSBPL1A, OSBPL3, OSBPL5, OSBPL6, OSBPL7, OSBPL8, OSBPL9, OSCAR, OSCP1,
OSER1, OSGEP, OSGEPL1, OSGIN1, OSGIN2, OSM, OSMR, OSR1, OSR2, OST4, OSTC, OSTF1, OSTM1, OTOP2, OTP, OTUB1, OTUB2, OTUD1, OTUD3, OTUD4, OTUD5, OTUD6B, OTUD7A, OTUD7B, OTULIN,
OTULINL, OTX1, OVCA2, OXA1L, OXCT1, OXCT2, OXLD1, OXNAD1, OXR1, OXSM, OXSR1, OXTR, P2RX1, P2RX4, P2RX5, P2RX6, P2RY12, P2RY14, P2RY2, P2RY6, P2RY8, P3H1, P3H2, P3H3, P3H4,
P4HA1, P4HA2, P4HA3, P4HB, P4HTM, PA2G4, PAAF1, PAAT, PABIR1, PABIR2, PABIR3, PABPC1, PABPC1L, PABPC4, PABPC4L, PABPN1, PABPN1L, PACC1, PACRG, PACRGL, PACS1, PACS2, PACSIN2, PACSIN3, PADI1,
PADI2, PAF1, PAFAH1B1, PAFAH1B2, PAFAH1B3, PAFAH2, PAG1, PAGR1, PAICS, PAIP1, PAIP2, PAIP2B, PAK1, PAK1IP1, PAK2, PAK4, PAK6, PALB2, PALD1, PALLD, PALM, PALM2AKAP2, PALM3, PALS1, PALS2,
PAM, PAM16, PAMR1, PAN2, PAN3, PANK1, PANK2, PANK3, PANK4, PANO1, PANX1, PANX2, PAOX, PAPOLA, PAPOLG, PAPPA, PAPSS1, PAPSS2, PAQR3, PAQR4, PAQR5, PAQR6, PAQR8, PAQR9, PARD3B,
PARD6A, PARD6B, PARG, PARK7, PARL, PARM1, PARN, PARP1, PARP10, PARP11, PARP12, PARP14, PARP16, PARP2, PARP3, PARP4, PARP6, PARP8, PARP9, PARPBP, PARS2, PARVB, PARVG, PASK, PATJ,
PATL1, PATL2, PATZ1, PAWR, PAX1, PAX2, PAX3, PAX5, PAX6, PAX7, PAX8, PAX9, PAXBP1, PAXIP1, PAXX, PBDC1, PBK, PBLD, PBRM1, PBX1, PBX2, PBX3, PBX4, PBXIP1, PC,
PCBD1, PCBD2, PCBP1, PCBP2, PCBP3, PCBP4, PCCA, PCCB, PCDH1, PCDH10, PCDH12, PCDH18, PCDH19, PCDH20, PCDH7, PCDH9, PCDHA1, PCDHA2, PCDHA3, PCDHA4, PCDHA5, PCDHAC1, PCDHB10, PCDHB11, PCDHB13,
PCDHB14, PCDHB15, PCDHB16, PCDHB2, PCDHB3, PCDHB4, PCDHB5, PCDHB7, PCDHB9, PCDHGA1, PCDHGA10, PCDHGA11, PCDHGA3, PCDHGA4, PCDHGA5, PCDHGA8, PCDHGA9, PCDHGB2, PCDHGB6, PCDHGB7, PCDHGC3, PCED1A, PCED1B, PCF11, PCGF1,
PCGF2, PCGF3, PCGF5, PCGF6, PCID2, PCIF1, PCK2, PCLAF, PCM1, PCMT1, PCMTD1, PCMTD2, PCNA, PCNP, PCNT, PCNX1, PCNX2, PCNX3, PCNX4, PCOLCE, PCOLCE2, PCP4, PCSK1, PCSK1N, PCSK4,
PCSK5, PCSK6, PCSK7, PCTP, PCYOX1, PCYOX1L, PCYT1A, PCYT2, PDAP1, PDCD1, PDCD10, PDCD11, PDCD1LG2, PDCD2, PDCD2L, PDCD4, PDCD5, PDCD6, PDCD6IP, PDCD7, PDCL, PDCL3, PDE10A, PDE11A, PDE12,
PDE1A, PDE2A, PDE3A, PDE3B, PDE4A, PDE4B, PDE4C, PDE4D, PDE5A, PDE6B, PDE6D, PDE7A, PDE7B, PDE8A, PDE8B, PDE9A, PDF, PDGFA, PDGFB, PDGFC, PDGFRA, PDGFRB, PDHA1, PDHB, PDHX,
PDIA3, PDIA4, PDIA5, PDIA6, PDIK1L, PDK1, PDK2, PDK3, PDK4, PDLIM1, PDLIM2, PDLIM3, PDLIM4, PDLIM5, PDLIM7, PDP1, PDP2, PDPK1, PDPR, PDRG1, PDS5A, PDS5B, PDSS1, PDSS2, PDX1,
PDXDC1, PDXK, PDXP, PDZD11, PDZD2, PDZD4, PDZD7, PDZD8, PDZD9, PDZRN3, PEA15, PEAK1, PEAK3, PEAR1, PEBP1, PEBP4, PECR, PEDS1, PEDS1-UBE2V1, PEF1, PEG10, PEG3, PELI1, PELI2, PELI3,
PELO, PELP1, PEMT, PEPD, PER1, PER2, PER3, PERM1, PES1, PET100, PET117, PEX1, PEX10, PEX11A, PEX11B, PEX11G, PEX12, PEX13, PEX14, PEX16, PEX19, PEX2, PEX26, PEX3, PEX39,
PEX5, PEX5L, PEX6, PEX7, PFAS, PFDN1, PFDN2, PFDN4, PFDN5, PFDN6, PFKFB2, PFKFB3, PFKFB4, PFKL, PFKM, PFKP, PFN1, PFN2, PFN4, PGAM1, PGAM5, PGAP1, PGAP2, PGAP3, PGAP4,
PGAP6, PGBD1, PGBD2, PGBD3, PGBD4, PGBD5, PGCKA1, PGD, PGF, PGGHG, PGGT1B, PGK1, PGLS, PGLYRP2, PGM1, PGM2, PGM2L1, PGM3, PGP, PGPEP1, PGRMC1, PGRMC2, PGS1, PHACTR1, PHACTR2,
PHACTR3, PHACTR4, PHAF1, PHAX, PHB1, PHB2, PHC1, PHC2, PHC3, PHETA1, PHF1, PHF10, PHF11, PHF12, PHF13, PHF14, PHF19, PHF2, PHF20, PHF20L1, PHF21A, PHF21B, PHF23, PHF24, PHF3,
PHF5A, PHF6, PHF7, PHF8, PHGDH, PHIP, PHKA1, PHKA2, PHKB, PHKG1, PHKG2, PHLDA1, PHLDA2, PHLDA3, PHLDB1, PHLDB2, PHLDB3, PHLPP1, PHLPP2, PHOSPHO1, PHOSPHO2, PHPT1, PHRF1, PHTF1, PHTF2,
PHYH, PHYKPL, PI16, PI4K2A, PI4K2B, PI4KA, PI4KB, PIANP, PIAS1, PIAS2, PIAS3, PIAS4, PIBF1, PICALM, PICK1, PIDD1, PIERCE1, PIERCE2, PIEZO1, PIF1, PIGB, PIGBOS1, PIGC, PIGF, PIGG,
PIGH, PIGK, PIGL, PIGM, PIGN, PIGO, PIGP, PIGQ, PIGS, PIGT, PIGU, PIGV, PIGW, PIGX, PIGY, PIGZ, PIH1D1, PIH1D2, PIK3AP1, PIK3C2A, PIK3C2B, PIK3C3, PIK3CA, PIK3CB, PIK3CD,
PIK3CG, PIK3IP1, PIK3R1, PIK3R2, PIK3R3, PIK3R4, PIK3R5, PIKFYVE, PILRA, PIM1, PIM2, PIM3, PIMREG, PIN1, PIN4, PINK1, PINLYP, PINX1, PIP4K2A, PIP4K2B, PIP4K2C, PIP4P1, PIP4P2, PIP5K1A, PIP5K1B,
PIP5K1C, PIP5KL1, PIPOX, PIR, PISD, PITHD1, PITPNA, PITPNB, PITPNC1, PITPNM1, PITPNM2, PITPNM3, PITRM1, PITX1, PITX2, PITX3, PIWIL1, PIWIL2, PIWIL4, PJA1, PJA2, PJVK, PKD1, PKD2, PKD2L2,
PKDCC, PKHD1, PKIA, PKIB, PKIG, PKM, PKMYT1, PKN1, PKN2, PKN3, PKNOX1, PKNOX2, PKP2, PKP3, PKP4, PLA2G12A, PLA2G15, PLA2G2C, PLA2G4B, PLA2G4C, PLA2G4D, PLA2G6, PLA2R1, PLAA, PLAAT1,
PLAAT3, PLAAT5, PLAC8, PLAC9, PLAG1, PLAGL1, PLAGL2, PLAT, PLAU, PLAUR, PLB1, PLBD1, PLBD2, PLCB1, PLCB2, PLCB3, PLCD1, PLCD3, PLCE1, PLCG1, PLCG2, PLCH1, PLCH2, PLCL1, PLCL2,
PLCXD1, PLCXD2, PLCZ1, PLD1, PLD2, PLD3, PLD4, PLD6, PLEC, PLEK, PLEKHA1, PLEKHA2, PLEKHA3, PLEKHA4, PLEKHA5, PLEKHA7, PLEKHA8, PLEKHB1, PLEKHB2, PLEKHF1, PLEKHF2, PLEKHG1, PLEKHG2, PLEKHG3, PLEKHG4,
PLEKHG4B, PLEKHG5, PLEKHH1, PLEKHH2, PLEKHH3, PLEKHJ1, PLEKHM1, PLEKHM2, PLEKHM3, PLEKHN1, PLEKHO1, PLEKHO2, PLGRKT, PLIN2, PLIN3, PLK1, PLK2, PLK3, PLK4, PLLP, PLOD1, PLOD2, PLOD3, PLP1, PLP2,
PLPBP, PLPP1, PLPP2, PLPP3, PLPP4, PLPP5, PLPP6, PLPPR2, PLPPR3, PLRG1, PLS1, PLSCR1, PLSCR3, PLTP, PLVAP, PLXDC1, PLXDC2, PLXNA2, PLXNA3, PLXNA4, PLXNB1, PLXNB2, PLXNB3, PLXNC1, PLXND1,
PM20D2, PMAIP1, PMEL, PMEPA1, PMF1, PMFBP1, PML, PMM1, PMM2, PMP22, PMPCA, PMPCB, PMS1, PMS2, PMVK, PNCK, PNISR, PNKD, PNKP, PNMA1, PNMA2, PNMA8A, PNMT, PNN, PNO1,
PNP, PNPLA1, PNPLA2, PNPLA3, PNPLA4, PNPLA6, PNPLA7, PNPLA8, PNPO, PNPT1, PNRC1, PNRC2, POC1A, POC1B, POC1B-GALNT4, POC5, PODNL1, PODXL, PODXL2, POFUT1, POFUT2, POFUT3, POFUT4, POGK, POGLUT1,
POGLUT2, POGLUT3, POGZ, POLA1, POLA2, POLB, POLD1, POLD2, POLD3, POLD4, POLDIP2, POLDIP3, POLE, POLE2, POLE3, POLE4, POLG, POLG2, POLH, POLI, POLK, POLL, POLM, POLN, POLQ,
POLR1A, POLR1B, POLR1C, POLR1D, POLR1E, POLR1F, POLR1G, POLR1H, POLR2A, POLR2B, POLR2C, POLR2D, POLR2E, POLR2F, POLR2G, POLR2H, POLR2I, POLR2J, POLR2J2, POLR2J3, POLR2K, POLR2L, POLR2M, POLR3A, POLR3B,
POLR3C, POLR3D, POLR3E, POLR3F, POLR3G, POLR3GL, POLR3H, POLR3K, POM121, POM121C, POM121L2, POMGNT1, POMGNT2, POMK, POMP, POMT1, POMT2, POMZP3, PON1, PON2, POP1, POP4, POP5, POP7, POPDC1,
POPDC3, POR, PORCN, POT1, POU2AF1, POU2F1, POU2F2, POU2F3, POU3F1, POU3F2, POU6F1, POU6F2, PPA1, PPA2, PPAN, PPARA, PPARD, PPARG, PPARGC1B, PPAT, PPCDC, PPCS, PPDPF, PPEF1, PPFIA1,
PPFIA3, PPFIA4, PPFIBP1, PPFIBP2, PPHLN1, PPIA, PPIB, PPIC, PPID, PPIE, PPIF, PPIG, PPIH, PPIL1, PPIL2, PPIL3, PPIL4, PPIL6, PPIP5K2, PPL, PPM1A, PPM1B, PPM1D, PPM1E, PPM1F,
PPM1G, PPM1H, PPM1J, PPM1K, PPM1L, PPM1M, PPM1N, PPME1, PPOX, PPP1CA, PPP1CB, PPP1CC, PPP1R10, PPP1R11, PPP1R12A, PPP1R12B, PPP1R12C, PPP1R13B, PPP1R13L, PPP1R14A, PPP1R14B, PPP1R14C, PPP1R15A, PPP1R15B, PPP1R16A,
PPP1R16B, PPP1R18, PPP1R1A, PPP1R1B, PPP1R1C, PPP1R2, PPP1R21, PPP1R27, PPP1R35, PPP1R37, PPP1R3B, PPP1R3C, PPP1R3D, PPP1R3E, PPP1R3F, PPP1R3G, PPP1R42, PPP1R7, PPP1R8, PPP1R9A, PPP1R9B, PPP2CA, PPP2CB, PPP2R1A, PPP2R1B,
PPP2R2A, PPP2R2C, PPP2R2D, PPP2R3A, PPP2R3B, PPP2R3C, PPP2R5A, PPP2R5B, PPP2R5C, PPP2R5D, PPP2R5E, PPP3CA, PPP3CB, PPP3CC, PPP3R1, PPP4C, PPP4R1, PPP4R2, PPP4R3A, PPP4R3B, PPP4R4, PPP5C, PPP5D1P, PPP6C, PPP6R1,
PPP6R2, PPP6R3, PPRC1, PPT1, PPT2, PPTC7, PPWD1, PQBP1, PRADC1, PRAF2, PRAG1, PRAME, PRC1, PRCC, PRCD, PRCP, PRDM1, PRDM10, PRDM11, PRDM15, PRDM16, PRDM2, PRDM4, PRDM5, PRDM6,
PRDM8, PRDM9, PRDX1, PRDX2, PRDX3, PRDX4, PRDX5, PRDX6, PREB, PRELID1, PRELID2, PRELID3A, PRELID3B, PREP, PREPL, PREX1, PREX2, PRF1, PRH1, PRICKLE1, PRICKLE2, PRICKLE3, PRICKLE4, PRIM1, PRIM2,
PRIMPOL, PRKAA1, PRKAA2, PRKAB1, PRKAB2, PRKACA, PRKACB, PRKAG1, PRKAG2, PRKAR1A, PRKAR1B, PRKAR2A, PRKAR2B, PRKCA, PRKCB, PRKCD, PRKCE, PRKCG, PRKCH, PRKCI, PRKCQ, PRKCSH, PRKCZ, PRKD2, PRKD3,
PRKDC, PRKN, PRKRA, PRKRIP1, PRKX, PRLHR, PRLR, PRMT1, PRMT2, PRMT2IP, PRMT3, PRMT5, PRMT6, PRMT7, PRMT8, PRMT9, PRNP, PRNT, PROC, PROCA1, PROCR, PROK2, PROKR1, PROM1, PRORP,
PROS1, PROSER2, PROSER3, PROX1, PRP4K, PRPF18, PRPF19, PRPF3, PRPF31, PRPF38A, PRPF38B, PRPF39, PRPF4, PRPF40A, PRPF40B, PRPF6, PRPF8, PRPH, PRPS2, PRPSAP1, PRPSAP2, PRR11, PRR12, PRR13, PRR14,
PRR14L, PRR15, PRR16, PRR3, PRR34, PRR35, PRR36, PRR4, PRR5, PRR5-ARHGAP8, PRR5L, PRR7, PRRC1, PRRC2A, PRRC2B, PRRC2C, PRRG1, PRRG2, PRRG3, PRRG4, PRRT1, PRRT2, PRRT3, PRRT4, PRRX1,
PRRX2, PRSS12, PRSS16, PRSS23, PRSS27, PRSS35, PRSS48, PRSS50, PRSS51, PRSS56, PRSS57, PRTFDC1, PRTG, PRTN3, PRUNE1, PRUNE2, PRX, PRXL2A, PRXL2B, PRXL2C, PSAP, PSAPL1, PSAT1, PSCA, PSD,
PSD3, PSD4, PSEN1, PSEN2, PSENEN, PSG4, PSG6, PSG8, PSIP1, PSKH1, PSKH2, PSMA1, PSMA2, PSMA3, PSMA4, PSMA5, PSMA6, PSMA7, PSMA8, PSMB1, PSMB10, PSMB2, PSMB3, PSMB4, PSMB5,
PSMB6, PSMB7, PSMB8, PSMB9, PSMC1, PSMC2, PSMC3, PSMC3IP, PSMC4, PSMC5, PSMC6, PSMD1, PSMD10, PSMD11, PSMD12, PSMD13, PSMD14, PSMD2, PSMD3, PSMD4, PSMD5, PSMD6, PSMD7, PSMD8, PSMD9,
PSME1, PSME2, PSME3, PSME3IP1, PSME4, PSMF1, PSMG1, PSMG2, PSMG3, PSMG4, PSORS1C1, PSPC1, PSPH, PSRC1, PSTK, PSTPIP1, PSTPIP2, PTAR1, PTBP1, PTBP2, PTBP3, PTCD1, PTCD2, PTCD3, PTCH1,
PTCH2, PTDSS1, PTDSS2, PTEN, PTER, PTGDS, PTGER2, PTGER4, PTGES2, PTGES3, PTGES3L, PTGFRN, PTGR1, PTGR2, PTGR3, PTGS2, PTH1R, PTHLH, PTK2, PTK2B, PTK6, PTK7, PTMA, PTMS, PTOV1,
PTP4A1, PTP4A2, PTP4A3, PTPA, PTPDC1, PTPMT1, PTPN1, PTPN11, PTPN12, PTPN13, PTPN14, PTPN18, PTPN2, PTPN21, PTPN22, PTPN23, PTPN4, PTPN5, PTPN6, PTPN7, PTPN9, PTPRA, PTPRC, PTPRCAP, PTPRD,
PTPRE, PTPRF, PTPRG, PTPRH, PTPRJ, PTPRK, PTPRM, PTPRN, PTPRN2, PTPRO, PTPRS, PTPRU, PTPRZ1, PTRH1, PTRH2, PTRHD1, PTS, PTTG1, PTTG1IP, PTX3, PUDP, PUF60, PUM1, PUM2, PUM3,
PURA, PURB, PURG, PUS1, PUS10, PUS3, PUS7, PUS7L, PUSL1, PVALEF, PVR, PVRIG, PWP1, PWWP2A, PWWP2B, PWWP3A, PXDC1, PXDN, PXDNL, PXK, PXMP2, PXMP4, PXN, PXT1, PXYLP1,
PYCARD, PYCR1, PYCR2, PYCR3, PYGB, PYGL, PYGO1, PYGO2, PYM1, PYROXD1, PYURF, QARS1, QDPR, QKI, QPCT, QPCTL, QPRT, QRFP, QRICH1, QRSL1, QSER1, QSOX1, QTGAL, QTMAN, QTRT1,
QTRT2, R3HCC1, R3HCC1L, R3HDM1, R3HDM2, R3HDM4, RAB10, RAB11A, RAB11B, RAB11FIP1, RAB11FIP2, RAB11FIP3, RAB11FIP4, RAB11FIP5, RAB12, RAB13, RAB14, RAB15, RAB18, RAB1A, RAB1B, RAB20, RAB21, RAB22A, RAB23,
RAB24, RAB26, RAB27A, RAB27B, RAB28, RAB29, RAB2A, RAB2B, RAB30, RAB31, RAB32, RAB33A, RAB33B, RAB34, RAB35, RAB36, RAB37, RAB39A, RAB39B, RAB3A, RAB3B, RAB3D, RAB3GAP1, RAB3GAP2, RAB3IL1,
RAB3IP, RAB40B, RAB40C, RAB43, RAB4A, RAB4B, RAB5A, RAB5B, RAB5C, RAB5IF, RAB6A, RAB6B, RAB7A, RAB7B, RAB8A, RAB8B, RAB9A, RABAC1, RABEP1, RABEP2, RABEPK, RABGAP1, RABGAP1L, RABGEF1, RABGGTA,
RABGGTB, RABIF, RABL2A, RABL2B, RABL3, RABL6, RAC1, RAC2, RAC3, RACGAP1, RACK1, RAD1, RAD17, RAD18, RAD21, RAD21L1, RAD23A, RAD23B, RAD50, RAD51, RAD51AP1, RAD51AP2, RAD51B, RAD51C, RAD51D,
RAD52, RAD54B, RAD54L, RAD9A, RAD9B, RADIL, RAE1, RAET1G, RAF1, RAG1, RAG2, RAI1, RAI14, RALA, RALB, RALBP1, RALGAPA1, RALGAPA2, RALGAPB, RALGDS, RALGPS1, RALGPS2, RALY, RAMAC, RAMP1,
RAN, RANBP1, RANBP10, RANBP17, RANBP2, RANBP3, RANBP3L, RANBP6, RANBP9, RANGAP1, RANGRF, RAP1A, RAP1B, RAP1GAP, RAP1GAP2, RAP1GDS1, RAP2A, RAP2B, RAP2C, RAPGEF1, RAPGEF2, RAPGEF3, RAPGEF4, RAPGEF5, RAPGEF6,
RAPGEFL1, RAPH1, RARA, RARB, RARG, RARS1, RARS2, RASA1, RASA2, RASA3, RASA4, RASA4B, RASAL1, RASAL2, RASAL3, RASD1, RASD2, RASEF, RASGEF1A, RASGEF1B, RASGEF1C, RASGRF1, RASGRP1, RASGRP2, RASGRP3,
RASGRP4, RASIP1, RASL10A, RASL10B, RASL11A, RASL11B, RASSF1, RASSF2, RASSF3, RASSF4, RASSF5, RASSF7, RASSF8, RAVER1, RAVER2, RAX, RB1, RB1CC1, RBAK, RBAK-RBAKDN, RBBP4, RBBP5, RBBP6, RBBP7, RBBP8,
RBBP9, RBCK1, RBFA, RBFOX2, RBFOX3, RBIS, RBKS, RBL1, RBL2, RBM10, RBM12, RBM12B, RBM14, RBM15, RBM15B, RBM17, RBM18, RBM19, RBM20, RBM22, RBM23, RBM24, RBM25, RBM26, RBM27,
RBM28, RBM3, RBM33, RBM34, RBM38, RBM39, RBM4, RBM41, RBM42, RBM43, RBM45, RBM47, RBM48, RBM4B, RBM5, RBM6, RBM7, RBM8A, RBMS1, RBMS2, RBMS3, RBMX, RBMXL1, RBP1, RBPJ,
RBPJL, RBPMS, RBPMS2, RBSN, RBX1, RC3H1, RC3H2, RCAN1, RCAN2, RCAN3, RCBTB1, RCBTB2, RCC1, RCC1L, RCC2, RCCD1, RCE1, RCHY1, RCL1, RCN1, RCN2, RCN3, RCOR1, RCOR2, RCOR3,
RCSD1, RDH10, RDH11, RDH13, RDH14, RDH5, RDM1, RDX, RECK, RECQL, RECQL4, RECQL5, REEP2, REEP3, REEP4, REEP5, REEP6, REG4, REL, RELA, RELB, RELCH, RELL1, RELL2, RELT,
REN, REPIN1, REPS1, REPS2, RER1, RERE, RERG, RERGL, RESF1, RESP18, REST, RETREG1, RETREG2, RETREG3, RETSAT, REV1, REV3L, REX1BD, REXO1, REXO2, REXO4, REXO5, RFC1, RFC2, RFC3,
RFC4, RFC5, RFESD, RFFL, RFK, RFLNA, RFNG, RFPL2, RFT1, RFTN1, RFWD3, RFX1, RFX2, RFX3, RFX5, RFX7, RFX8, RFXANK, RFXAP, RGCC, RGL1, RGL2, RGL3, RGL4, RGMA,
RGMB, RGP1, RGPD8, RGS1, RGS10, RGS12, RGS14, RGS16, RGS17, RGS18, RGS19, RGS2, RGS20, RGS22, RGS3, RGS4, RGS5, RGS6, RGS7, RGS7BP, RGS9, RGS9BP, RGSL1, RHBDD1, RHBDD2,
RHBDD3, RHBDF1, RHBDF2, RHBDL1, RHBDL3, RHCE, RHCG, RHEB, RHEBL1, RHEX, RHNO1, RHOA, RHOB, RHOBTB1, RHOBTB2, RHOBTB3, RHOC, RHOF, RHOG, RHOH, RHOJ, RHOQ, RHOT1, RHOT2, RHOV,
RHPN1, RHPN2, RIBC1, RIC1, RIC8A, RIC8B, RICTOR, RIDA, RIF1, RIGI, RIIAD1, RILP, RILPL1, RILPL2, RIMKLA, RIMKLB, RIMOC1, RIMS1, RIMS2, RIMS3, RIN1, RIN2, RIN3, RING1, RINL,
RINT1, RIOK1, RIOK2, RIOK3, RIOX1, RIOX2, RIPK1, RIPK2, RIPK4, RIPOR1, RIPOR2, RIPOR3, RIT1, RITA1, RLF, RLIG1, RLIM, RMC1, RMDN1, RMDN2, RMDN3, RMI1, RMI2, RMND1, RMND5A,
RMND5B, RMP64, RNASE11, RNASE13, RNASE2, RNASE3, RNASE4, RNASE6, RNASEH1, RNASEH2A, RNASEH2B, RNASEH2C, RNASEK, RNASEK-C17orf49, RNASET2, RND1, RND2, RND3, RNF10, RNF103, RNF11, RNF111, RNF113A, RNF114, RNF115,
RNF121, RNF122, RNF123, RNF125, RNF126, RNF13, RNF130, RNF135, RNF138, RNF139, RNF14, RNF141, RNF144A, RNF144B, RNF145, RNF146, RNF149, RNF150, RNF152, RNF157, RNF166, RNF167, RNF168, RNF169, RNF170,
RNF180, RNF181, RNF182, RNF185, RNF187, RNF19A, RNF19B, RNF2, RNF20, RNF207, RNF212, RNF213, RNF214, RNF215, RNF216, RNF217, RNF220, RNF225, RNF227, RNF24, RNF25, RNF26, RNF31, RNF32, RNF34,
RNF38, RNF39, RNF4, RNF40, RNF41, RNF43, RNF44, RNF6, RNF7, RNF8, RNFT1, RNFT2, RNGTT, RNH1, RNMT, RNPC3, RNPEP, RNPEPL1, RNPS1, RO60, ROBO1, ROBO2, ROBO3, ROBO4, ROCK1,
ROCK2, ROGDI, ROM1, ROMO1, ROPN1L, ROR1, ROR2, RORA, RORB, RP2, RP9, RPA1, RPA2, RPA3, RPAIN, RPAP1, RPAP2, RPAP3, RPE, RPEL1, RPF1, RPF2, RPGR, RPGRIP1, RPGRIP1L,
RPH3A, RPH3AL, RPIA, RPL10, RPL10A, RPL11, RPL12, RPL13, RPL13A, RPL14, RPL15, RPL17, RPL17-C18orf32, RPL18, RPL18A, RPL19, RPL21, RPL22, RPL22L1, RPL23, RPL23A, RPL24, RPL26, RPL26L1, RPL27,
RPL27A, RPL28, RPL29, RPL3, RPL30, RPL31, RPL32, RPL34, RPL35, RPL35A, RPL36, RPL36A, RPL36A-HNRNPH2, RPL36AL, RPL37, RPL37A, RPL38, RPL39, RPL39L, RPL4, RPL41, RPL5, RPL6, RPL7, RPL7A,
RPL7L1, RPL8, RPL9, RPLP0, RPLP1, RPLP2, RPN1, RPN2, RPP14, RPP21, RPP25L, RPP30, RPP38, RPP40, RPRD1A, RPRD1B, RPRD2, RPRM, RPRML, RPS10, RPS10-NUDT3, RPS11, RPS12, RPS13, RPS14,
RPS15, RPS15A, RPS16, RPS17, RPS18, RPS19, RPS19BP1, RPS2, RPS20, RPS21, RPS23, RPS24, RPS25, RPS26, RPS27, RPS27A, RPS27L, RPS28, RPS29, RPS3, RPS3A, RPS4X, RPS4Y1, RPS5, RPS6,
RPS6KA1, RPS6KA2, RPS6KA3, RPS6KA4, RPS6KA5, RPS6KB1, RPS6KB2, RPS6KC1, RPS6KL1, RPS7, RPS8, RPS9, RPSA, RPTOR, RPUSD1, RPUSD2, RPUSD3, RPUSD4, RRAGA, RRAGB, RRAGC, RRAGD, RRAS, RRAS2, RRBP1,
RREB1, RRH, RRM1, RRM2, RRM2B, RRN3, RRP1, RRP12, RRP15, RRP1B, RRP36, RRP7A, RRP8, RRP9, RRS1, RSAD1, RSAD2, RSBN1, RSBN1L, RSF1, RSKR, RSL1D1, RSL24D1, RSPH1, RSPH14,
RSPH3, RSPH4A, RSPH9, RSPO1, RSPO2, RSPRY1, RSRC1, RSRC2, RSRP1, RSU1, RTBDN, RTCA, RTCB, RTEL1, RTEL1-TNFRSF6B, RTF1, RTF2, RTKN, RTKN2, RTL10, RTL5, RTL6, RTL8A, RTL8C, RTL9,
RTN1, RTN2, RTN3, RTN4, RTN4IP1, RTN4R, RTN4RL1, RTN4RL2, RTP3, RTRAF, RTTN, RUBCN, RUBCNL, RUFY1, RUFY2, RUFY3, RUFY4, RUMY1, RUMY2, RUNDC1, RUNDC3A, RUNDC3B, RUNX1, RUNX1T1, RUNX2,
RUNX3, RUSC1, RUSC2, RUSF1, RUVBL1, RUVBL2, RWDD1, RWDD2A, RWDD2B, RWDD3, RWDD4, RXFP1, RXFP3, RXRA, RXRB, RXYLT1, RYBP, RYK, RYR2, S100A1, S100A10, S100A11, S100A12, S100A13, S100A14,
S100A2, S100A3, S100A4, S100A7, S100B, S100P, S100PBP, S1PR1, S1PR2, S1PR3, S1PR4, S1PR5, SAAL1, SAC3D1, SACK1D, SACK1E, SACK1G, SACM1L, SACS, SAE1, SAFB, SAFB2, SALL1, SALL2, SALL3,
SALL4, SAMD10, SAMD11, SAMD12, SAMD13, SAMD14, SAMD15, SAMD3, SAMD4A, SAMD4B, SAMD5, SAMD8, SAMHD1, SAMM50, SAMSN1, SAMTOR, SANBR, SAP130, SAP18, SAP30, SAP30BP, SAP30L, SAPCD2, SAR1A, SAR1B,
SARAF, SARNP, SARS1, SARS2, SART1, SART3, SASH1, SASS6, SAT1, SAT2, SATB1, SATB2, SATL1, SAV1, SAXO1, SAXO2, SAXO5, SAXO6, SAYSD1, SBDS, SBF1, SBF2, SBK1, SBNO1, SBNO2,
SBSPON, SC5D, SCAF1, SCAF11, SCAF4, SCAF8, SCAI, SCAMP1, SCAMP2, SCAMP3, SCAMP4, SCAMP5, SCAND1, SCAND3, SCAP, SCAPER, SCARA3, SCARA5, SCARB1, SCARB2, SCARF1, SCARF2, SCD, SCD5, SCFD1,
SCFD2, SCG2, SCG3, SCG5, SCGB1C1, SCGB1C2, SCGB2A1, SCGN, SCIMP, SCIN, SCLT1, SCLY, SCMH1, SCML1, SCML2, SCN1A, SCN1B, SCN2A, SCN3A, SCN3B, SCN4B, SCN8A, SCNM1, SCNN1A, SCNN1G,
SCO1, SCO2, SCOC, SCP2, SCPEP1, SCRIB, SCRN1, SCRN2, SCRN3, SCRT1, SCRT2, SCUBE1, SCUBE2, SCUBE3, SCX, SCYL1, SCYL2, SCYL3, SDAD1, SDC1, SDC2, SDC4, SDCBP, SDCBP2, SDCCAG8,
SDE2, SDF2, SDF2L1, SDF4, SDHA, SDHAF1, SDHAF2, SDHAF3, SDHAF4, SDHB, SDHC, SDHD, SDK1, SDK2, SDR39U1, SDSL, SEC11A, SEC11C, SEC13, SEC14L1, SEC14L2, SEC14L5, SEC16A, SEC16B, SEC22A,
SEC22B, SEC22C, SEC23A, SEC23B, SEC23IP, SEC24A, SEC24B, SEC24C, SEC24D, SEC31A, SEC31B, SEC61A1, SEC61A2, SEC61B, SEC61G, SEC62, SEC63, SECISBP2, SECISBP2L, SECTM1, SEH1L, SEL1L, SEL1L2, SEL1L3, SELENOF,
SELENOH, SELENOI, SELENOK, SELENOM, SELENON, SELENOO, SELENOP, SELENOS, SELENOT, SELENOV, SELENOW, SELL, SELPLG, SEM1, SEMA3A, SEMA3B, SEMA3C, SEMA3D, SEMA3F, SEMA3G, SEMA4A, SEMA4B, SEMA4C, SEMA4D, SEMA4F,
SEMA4G, SEMA5A, SEMA5B, SEMA6A, SEMA6B, SEMA6C, SEMA6D, SEMA7A, SEMG1, SENP1, SENP2, SENP3, SENP6, SENP7, SENP8, SEPHS1, SEPSECS, SEPTIN1, SEPTIN10, SEPTIN11, SEPTIN2, SEPTIN3, SEPTIN4, SEPTIN5, SEPTIN6,
SEPTIN7, SEPTIN8, SEPTIN9, SERAC1, SERBP1, SERF2, SERGEF, SERHL2, SERINC1, SERINC2, SERINC3, SERINC4, SERINC5, SERP1, SERPINB1, SERPINB6, SERPINB8, SERPINB9, SERPINE1, SERPINE2, SERPINF1, SERPING1, SERPINH1, SERPINI1, SERTAD1,
SERTAD2, SERTAD3, SERTAD4, SERTM2, SESN1, SESN2, SESN3, SESTD1, SET, SETBP1, SETD1A, SETD1B, SETD2, SETD3, SETD4, SETD5, SETD6, SETD7, SETD9, SETDB1, SETDB2, SETMAR, SETX, SEZ6, SEZ6L,
SEZ6L2, SF1, SF3A1, SF3A2, SF3A3, SF3B1, SF3B2, SF3B3, SF3B4, SF3B5, SF3B6, SFI1, SFMBT1, SFMBT2, SFN, SFPQ, SFR1, SFRP1, SFRP2, SFRP4, SFSWAP, SFT2D1, SFT2D2, SFT2D3, SFTA2,
SFTPC, SFXN1, SFXN2, SFXN4, SFXN5, SGCB, SGCE, SGCG, SGCZ, SGF29, SGK1, SGK3, SGMS1, SGMS2, SGO1, SGO2, SGPL1, SGPP1, SGPP2, SGSH, SGSM1, SGSM2, SGSM3, SGTA, SGTB,
SH2B1, SH2B2, SH2B3, SH2D3A, SH2D3C, SH2D4A, SH2D5, SH2D6, SH2D7, SH3BGR, SH3BGRL, SH3BGRL2, SH3BGRL3, SH3BP1, SH3BP2, SH3BP4, SH3BP5, SH3BP5L, SH3D19, SH3GL1, SH3GL3, SH3GLB1, SH3GLB2, SH3KBP1, SH3PXD2A,
SH3PXD2B, SH3RF1, SH3RF2, SH3RF3, SH3TC1, SH3TC2, SH3YL1, SHANK1, SHANK2, SHANK3, SHARPIN, SHB, SHBG, SHC1, SHC2, SHC4, SHCBP1, SHE, SHF, SHFL, SHH, SHISA2, SHISA3, SHISA4, SHISA5,
SHISA8, SHKBP1, SHLD1, SHLD2, SHLD3, SHMT1, SHMT2, SHOC1, SHOC2, SHOX2, SHPK, SHPRH, SHQ1, SHROOM1, SHROOM2, SHROOM3, SHTN1, SIAE, SIAH1, SIAH2, SIDT1, SIDT2, SIGIRR, SIGLEC10, SIGLEC12,
SIGLEC15, SIGLEC6, SIGLECL1, SIGMAR1, SIK2, SIK3, SIKE1, SIL1, SIM1, SIM2, SIMC1, SIN3A, SIN3B, SINHCAF, SIPA1, SIPA1L1, SIPA1L2, SIPA1L3, SIRAL1, SIRAL2, SIRPA, SIRPB1, SIRT1, SIRT2, SIRT3,
SIRT4, SIRT5, SIRT6, SIRT7, SIVA1, SIX1, SIX2, SIX4, SIX5, SIX6, SKA1, SKA2, SKA3, SKAP2, SKI, SKIC2, SKIC3, SKIC8, SKIDA1, SKIL, SKOR1, SKP1, SKP2, SLA, SLA2,
SLAIN1, SLAIN2, SLAMF8, SLBP, SLC10A3, SLC10A4, SLC10A6, SLC10A7, SLC11A2, SLC12A1, SLC12A2, SLC12A4, SLC12A5, SLC12A6, SLC12A7, SLC12A8, SLC12A9, SLC13A3, SLC14A2, SLC15A3, SLC15A4, SLC16A1, SLC16A10, SLC16A12, SLC16A13
